Gene list: KYSE70
Species: Homo sapiens
Database: Harmonizome dataset DepMap CRISPR Gene Dependency
Description: Esophageal Squamous Cell Carcinoma cell line (Cancer Dependency Map)
Link: https://depmap.org/portal/cell_line/ACH-000784
Set type: cell line
Association: gene-cell line associations by sensitivity of cell line to gene knockdown
Measurement: relative cell proliferation

Genes (161):
DGKG EPHB3 PEX5L PIK3R2 SST TMEM266 CHAD CLCN2 MASP1 KLF17 USP13 GFAP CHRD THPO LAMP3 SOX2 ARHGAP19 DYNLT4 AKT1 KCND1 ROGDI TP63 CYP1A2 KLHL6 SLC35A1
JTB LRRFIP1 FAM131A TMEM125 HIGD1B PADI2 CES3 CRYGS FMNL1 TAPT1 NTRK1 NFE2L2 ST6GAL1 CCDC25 MYBPC3 ZAR1 MTERF4 CD248 EHHADH LSM1 HCN1 FTSJ1 IQCF2 CYP11A1 NCSTN
CRABP1 SH3GL3 TBC1D20 WFIKKN2 RBFA SETDB2 SUCO SP6 TCP11 HPCAL4 FAM171A2 PUS7 MIIP DCP2 WFS1 C3orf18 EPC1 ALG10 PSENEN TFB1M MPL MARF1 XPNPEP3 MRM3 CLDN19
CSRP1 SLC33A1 SIX3 ENDOU DIAPH3 COX19 ZC3H4 DSG4 DMXL2 ARL1 TRIT1 MTIF2 RTP2 HSPB7 CDH16 PLCD1 MOS SLC25A33 ZNF639 RALBP1 KSR1 GTF3C6 MTG1 ZNF689 LEMD2
GNAT1 CLDN16 KHSRP DIDO1 PYY MRPL2 DNAJB11 LRRC37B MAPT CD276 DNAJB6 CES4A FFAR4 GP9 MRPS18C REXO2 BNC1 MPP2 MAP10 CKAP2L SPPL2C P3H2 DRC5 LGALS9 DERL3
FLII PDE12 IL37 GPBP1L1 CYB5B DHX35 CEP44 MTAP PCM1 CPAP MEPE CCDC116 UBA6 TM6SF1 MAP1LC3B2 CAMP CFAP57 SERTAD3 PLA2G2A CEP55 GLYCTK EDC4 WRAP73 TIE1 LOC391003
ARMH1 TRMT10A RIF1 MAP3K13 POLR2M TRNAU1AP PARL CRHR1 DNASE1L3 ACSF2 DHX30
